Term: cerebellum (part 3 of 3)
Species: Sus scrofa
Database: TISSUES (Jensen lab), experiments channel; confidence from 1 to 5
Description: A large dorsally projecting part of the brain concerned especially with the coordination of muscles and the maintenance of bodily equilibrium, situated between the brain stem and the back of the cerebrum , and formed in humans of two lateral lobes and a median lobe.
Identifier: BTO:0000232
Parent terms: part of metencephalon
Child terms with annotated genes: hypophysis (8661)
Aspect: BrendaTissueOBO
Further genes annotated only to more specific terms: 1114

Genes annotated directly: confidence 2, Aarhus, continued:
LOC100519366, MCF2L, RPL26L1, TTC22, RPS17, SNX3, HSD17B12, LOC102163533, AAMP, SMIM15, RPL18A, NMT1, EPAS1, AMFR, A0A286ZTM7_PIG, HYPK, ARNT2, RPL4, ITGAE, AQP4, LOC100737768, PTPRZ1, PGRMC1, DST, NME2,
ZNF638, WARS1, RPS11, ATP5IF1, GNAI2, PIGB, IVD, MEA1, ILF2, ATP2B2, CNDP2, FASN, SC5D, PWP1, FGFR3, TXNL4A, PLTP, KIF1B, MCFD2, CD164, DYNLL1, CDC37, DUSP1, IP6K1, B4GAT1,
HOPX, SALL2, SGTA, HSPB8, LOC100737265, ACTN4, SPP1, ARCN1, RPL31, TAF1D, PTPRN2, DAD1, PACSIN2, YARS1, BLMH, POLE3, C6orf62, F1RWB7_PIG, SRPRA, RPS18, NPC2, SLC6A8, RAMP2, DDHD2, MX1,
LAMP1, RALY, GUK1, SELENOK, MT-2B, CPXM2, PSMD11, TMCO1, VCP, POLR2D, NDUFB2, ZFAND6, RPS13, BOLA1, THRA, FAM181B, KYAT3, RPN2, SELENOT, MACROH2A1, H2AX, SND1, TOP1, OPALIN, PSMB7,
GLRX3, PIP5K1C, SERF2, SNX1, MXI1, ARHGAP21, SCD, TRAPPC2L, PSMD6, KBTBD11, CRTC1, PRDX2, RPL14, TMEM203, FKBP8, ADCYAP1R1, TMED7, SDHC, CLN8, RIPPLY2, STK11, CFL2, FAM50A, TAGLN, FGFR2,
PPP2CB, ARPIN, AGPAT1, JOSD1, APEX1, EPHX2, ACTR1A, SERBP1, CALR, RPS6, TMUB2, DHPS, LDHA, PFDN6, PLK5, NTAQ1, PHYHIPL, MRPL40, SARNP, TUBB4A, SDHD, ATP5PF, LOC100524239, PDIA3, VEGFB,
GADD45GIP1, TFRC, ZDHHC9, LSM7, LOC100737981, IPO7, USP9X, COMMD9, ARPC3, DUT, TUBA4A, KARS1, SNCB, FAU, TMSB15C, RPL17-C18orf32, SNRNP25, ANXA2, NDUFB3, RAB10, LOC102165761, NRSN1, HMGN2, CHMP1A, NHERF1,
PSPC1, ZNF664, MIEN1, GALNT1, CD2BP2, RNF208, NBL1, FAM102A, SH3GLB1, MBD3, PABPC1, PTPRA, PSMA1, PENK, BLOC1S6, PITHD1, HSPA4, XBP1, STRAP, GTF2I, CLASP2, DYNC1I2, TPD52, SMAP2, EIF3H,
CTXN1, EIF3D, GNAZ, DENND5A, RAB9A, YBX1, SMIM14, PFDN2, GARS1, LOC100739087, C9orf78, NUMA1, NDUFS3, AMD1, NFIA, TBCA, CD151, HDHD2, CNPY2, GOLGA2, MRPS26, ABR, UTP11, HMGB2, PLEKHD1,
TIMP3, SAT1, RPS16, RNASEH2C, ARPC4, PAM16, CIB2, GYG1, GJA1, TPM4, SQSTM1, LFNG, DYNLRB1, PHC2, PSENEN, COA4, TMEM14A, SMIM7, AP3D1, ADD1, APLP1, CUTA, CACYBP, BNIP3L, RTN4,
PGD, RBBP7, SNX12, NHP2, SELENBP1, POLR2G, ACLY, PNKD, MAG, APOA1, SPCS2, RBBP4, DEAF1, IDH2, GDE1, PRELID1, AUP1, UGT8, MRPS21, MAT2A, HSPD1, DEK, DNAJB6, SET, TMEM141,
ZNF75D, KIF3A, RAB11FIP4, CYCS, EPHX1, MPP1, PIP4K2A, SEMA4D, RAB3A, SLA-2, CA4, IL34, NDUFA11, RFC2, PRKACA, HERC3, RDX, TAPBPL, ST13, ACSBG1, FCGRT, PDCD6IP, SNX14, CNN3, CYB5R3,
MORF4L2, TMEM54, SERINC3, NUCKS1, VWC2, VTI1B, PIK3IP1, FKBP9, SUPT16H, HSPE1, PRXL2A, CREB3, PTTG1IP, TTYH1, PRDX5, TMED9, KCNJ10, UBE2I, FNBP1, C1QTNF4, CHTOP, HPF1, PLEKHB1, F1SMQ1_PIG

Genes annotated directly: confidence 1, Aarhus; Array (1192):
A0A5G2QE41_PIG, AAR2, AASDHPPT, AATF, ABCA5, ABCA7, ABCA9, ABCB8, ABCB9, ABCC5, ABCF3, ABCG1, ABCG4, ABHD13, ABHD6, ABL2, ABTB1, ACADSB, ACO1, ACP1, ACP2, ACSL4, ACSS1, ACVR1, ACVR1B,
ACVR2A, ADAM10, ADAM11, ADAM19, ADAM9, ADAR, ADARB1, ADCY2, ADCY9, ADGRD1, ADGRL2, ADK, ADNP2, ADSL, AEBP2, AFDN, AFF2, AFTPH, AGAP1, AGK, AGO1, AGO4, AGTPBP1, AHCTF1, AHCY,
AHI1, AIFM2, AKAP9, ALDH18A1, ANAPC5, ANKRD44, ANKRD52, ANKRD6, ANO4, ANOS1-2, ANTKMT, AP4S1, AP5Z1, APEH, APH1B, AREL1, ARHGAP31, ARHGAP39, ARHGEF11, ARHGEF25, ARHGEF33, ARID1B, ARID4A, ARMCX2, ARPC1B,
ARPP21, ASAP2, ASB13, ASB3, ASB6, ASPHD2, ASTN1, ATF7, ATG13, ATG14, ATG16L1, ATG9A, ATL1, ATOSA, ATP2B4, ATP6V1D, ATP8B2, ATXN7, ATXN7L3, AUH, AZI2, B3GALT2, B3GAT2, B4GALT3, BAG4,
BAZ2A, BCAT2, BCL2L13, BCL9, BICD1, BICD2, BICDL1, BLTP3A, BMP1, BOD1L1, BPNT1, BRD3, BRI3BP, BRINP2, BRPF1, BSDC1, BSN, BTAF1, BTBD9, BUD13, C12H17orf75, C12orf29, C12orf49, C14H12orf43, C18orf25,
C2CD2L, C8orf82, CABIN1, CACNA1D, CACNA1E, CACNA1I, CACNA2D1, CACNA2D2, CACNB2, CACNG4, CACNG8, CAMK1D, CAMK4, CAMKK1, CAPN5, CAPN7, CARM1, CARMIL1, CASK, CASTOR1, CBX4, CCDC170, CCDC43, CCDC61, CCHCR1,
CCN3, CCNC, CCNDBP1, CDC25B, CDC27, CDC5L, CDH13, CDH22, CDK12, CDK13, CDK14, CDK6, CDK8, CDKAL1, CDS1, CEBPG, CEBPZ, CELF3, CELSR3, CEP126, CEP164, CEP295, CEP41, CEP68, CEP76,
CERKL, CERS5, CFAP97, CHD2, CHD7, CHD8, CHGA, CHIC1, CHM, CHPF2, CIAPIN1, CIART, CILK1, CIT, CITED1, CIZ1, CLCN6, CLEC16A, CLIP1, CLIP4, CLK2, CLMP, CLPB, CLUH, CLVS1,
CLVS2, CMIP, CMTM7, CNNM3, CNOT1, CNOT11, CNOT2, CNOT3, CNOT4, CNOT8, CNST, CNTN6, CNTNAP1, COG5, COG8, COL27A1, COL5A2, COMMD4, COPS3, COQ10B, COQ4, COQ6, CORO2A, COX15, CPLANE1,
CPPED1, CRADD, CRAMP1, CREB1, CREBBP, CRTAC1, CSNK1G2, CSTF1, CTBP2, CTDSPL, CTNNBL1, CUX1, CWC22, CWF19L1, CXADR, CXXC1, CYB561, CYC1, CYGB, CYP2U1, CYP46A1, CYSRT1, DAGLA, DBP, DCAF6,
DCAKD, DCUN1D3, DCUN1D5, DDHD1, DDX1, DDX18, DDX28, DDX50, DEDD, DEF8, DELE1, DENND11, DENND4A, DEPDC5, DESI2, DET1, DGCR8, DGKA, DGKD, DGKE, DHDDS, DHX32, DHX57, DIP2B, DLAT,
DLC1, DLGAP4, DMTF1, DNAJC27, DOCK3, DOK5, DOP1A, DOP1B, DPF2, DPF3, DPP10, DR1, DRG1, DRP2, DSTYK, DTD1, DTNBP1, DTX1, DUSP12, DXO, DYRK1B, E2F4, EBNA1BP2, ECHDC1, ECI2,
EDC3, EDC4, EDRF1, EEIG2, EHMT2, EIF2AK3, EIF2B3, EIF2B5, ELAPOR2, ELAVL2, ELOVL4, ELP1, EMC1, EMG1, EML5, ENPP5, ENTPD4, EP300, EP400, EPB41L3, EPC1, EPC2, EPHB2, ERCC6, ERICH3,
ESCO1, EXO5, EXOC6B, EXOC7, EXOSC10, EXOSC9, EXT1, EXTL2, EXTL3, EYA3, F1S0K0_PIG, F1SCQ0_PIG, F1SDC8_PIG, F1SF13_PIG, FAF1, FAM117B, FAM120B, FAM135A, FAM149A, FAM169A, FAM174B, FAM204A, FAM53B, FAM78B, FAM8A1,
FARP1, FBH1, FBRSL1, FBXL19, FBXO11, FBXO28, FBXO39, FBXO41, FBXO42, FBXO7, FGD1, FGF12, FGF9, FGFR1OP2, FITM2, FLVCR1, FNDC3A, FNDC4, FOXP4, FPGS, FRMD6, FUCA1, FURIN, FZD7, GAK,
GALNS, GALNT16, GALNT7, GBF1, GDAP2, GDF10, GDF11, GDPD5, GFRA2, GGA1, GGA3, GGH, GLCCI1, GLCE, GLIS2, GLMN, GLRB, GLRX5, GMCL1, GMPPA, GMPR2, GNRHR2, GOLGA1, GOLM2, GOPC,
GPAA1, GPATCH2L, GPHN, GPR137C, GPR173, GPR22, GPR85, GRAMD1A, GREM1, GRID1, GRK5, GRM3, GSR, GTF2A1, GTF2B, GTF2H3, GTF3C3, GTF3C4, GTPBP1, GUCY1B1, GYS1, H1-3, HACE1, HCCS, HDAC2,
HDAC6, HDDC3, HEATR5B, HECTD1, HECTD3, HECTD4, HEY1, HIPK4, HIRA, HIVEP2, HLTF, HOMER2, HRH4, HS1BP3, HS2ST1, HS6ST1, HSDL1, HSF2, HSPA12A, HYI, I3LM43_PIG, IARS2, ICE1, IFFO2, IFT52,
IGF1R, IGF2R, IGSF9B, IKZF5, IL17D, IL17RD, IMP4, ING2, ING3, INO80, INPP5J, INTS1, INTS14, INTS2, INTS3, INTS8, INTS9, ISCA2, ITGA10, ITGA3, ITPK1, ITSN1, IVNS1ABP, JAG2, JAM2,
JARID2, JMY, KANSL1, KANSL2, KAT14, KAT2A, KAT6A, KAT6B, KBTBD3, KBTBD7, KCNA3, KCND3, KCNIP2, KCNK10, KCTD5, KDM1A, KDM2A, KDM4C, KDM5B, KDM5C, KDM7A, KDM8, KHDC4, KHNYN, KIAA0319,
KIAA1549L, KIF21B, KIF26B, KIRREL3, KITLG, KLHDC10, KLHL18, KLHL42, KMT2C, KMT2D, KNDC1, KPNA3, KPTN, KRT222, KY, L2HGDH, LAMB1, LAMTOR3, LAS1L, LATS1, LDLRAP1, LEO1, LHFPL4, LIMA1, LIN52,
LIN7A, LMBR1, LMNB2, LMTK2, LOC100153598, LOC100515551, LOC100515643, LOC100521877, LOC100523244, LOC100525350, LOC100620521, LOC100622590, LOC100624109-2, LOC100624152, LOC100738642, LOC102164650, LOC102167001, LPIN1, LRFN5, LRIG2, LRP12, LRPPRC, LRRC20, LRRC24, LRRC3B,
LRRC40, LRRC41, LRRC57, LRRC73, LRRC8A, LRRFIP1, LSM6, LUZP1, LYPLA1, MAGI1, MAML2, MAML3, MAMLD1, MAN1A2, MAN1C1, MAP3K13, MAP3K3, MAP3K9, MAP6, MAPDA, MAPK6, MARK1, MBD6, MBIP, MBTD1,
MBTPS1, MBTPS2, MCAT, MCU, MDGA2, ME1, ME3, MED1, MED14, MED17, MED27, MED9, MEGF11, MEGF9, MEIS3, MESP2, MET, METTL6, MFAP3L, MGAT4A, MGRN1, MIA3, MICU3, MINPP1, MKKS,
MLLT3, MMS19, MORC2, MPDU1, MPHOSPH8, MPHOSPH9, MPP7, MRI1, MROH1, MRPL3, MRPL35, MRPL39, MRPL46, MRPL47, MRPL49, MRPS2, MRPS22, MRPS5, MRTFA, MRTFB, MSANTD2, MSH4, MSI2, MSL2, MTA3,
MTF2, MTHFD1, MTHFD1L, MTHFR, MTMR3, MTMR4, MTMR7, MTO1, MTOR, MTPAP, MTSS1, MXD1, MYCBP2, MYEF2, MYL9, MYRIP, MYT1L, N4BP1, N4BP2, NABP2, NALF1, NAXE, NBEAL2, NCBP1, NCK1,
NCKAP5L, NCOA2, NCOA3, NCOA5, NDST2, NDST3, NEBL, NEK4, NFKBIL1, NFX1, NGLY1, NHEJ1, NIBAN2, NIT1, NKAIN1, NKAPD1, NMD3, NMT2, NNT, NOL3, NOL4, NPR2, NPRL3, NR4A3, NRROS,
NRSN2, NSD1, NSFL1C, NT5C2, NT5DC1, NT5DC3, NTN1, NTNG1, NTNG2, NUAK1, NUBP1, NUDT7, NUP153, NUP155, NUP214, NUP85, NUS1, NXF1, OBI1, OBSL1, OCRL, OGFRL1, ORAI3, OSBP2, OSBPL6,
OXCT1, P2RX5, PABPC4, PAK5, PAN2, PAN3, PANK1, PANK4, PAPOLG, PAPSS2, PARM1, PARP4, PARVA, PCCA, PCDH17, PCF11, PCIF1, PCSK7, PDAP1, PDE10A, PDE1A, PDE1C, PDE9A, PDK3, PDPK1,
PDS5B, PELI2, PEMT, PEX11A, PEX5, PEX6, PFKFB3, PFKFB4, PGM2L1, PHC1, PHF12, PHF14, PHF24, PHF8, PHKA2, PHRF1, PI4K2A, PI4KB, PIGO, PIP4P2, PITPNM2, PITPNM3, PKNOX2, PLAGL1, PLCD4,
PLD5, PLEKHA5, PLEKHA8, PLEKHO1, PLPBP, PLPP4, PLPPR4, PLPPR5, PNPLA8, POFUT4, POGZ, POLB, POLR2B, POLR2C, POLR2H, POLR3A, POLR3K, POM121C, POU6F1, PPARD, PPCS, PPFIA2, PPIP5K1, PPM1F, PPM1L,
PPP1R10, PPP1R12B, PPP1R12C, PPP1R15A, PPP1R15B, PPP1R7, PPP4R3A, PPP6R1, PRDM4, PREB, PREP, PREX2, PRKAB2, PRKAG1, PRKAR2B, PRKG1, PRP4K, PRPF3, PRPF39, PRPS1, PRRT3, PRUNE1, PSD3, PSEN2, PTCH1,
PTGES2, PTPN9, PTPRE, PTPRG, PUM1, PUS1, PWWP3A, PYGO1, R3HDM1, RAB23, RAB36, RAB3B, RAB3GAP2, RABGAP1L, RABIF, RADIL, RALA, RALYL, RANBP6, RAPGEF1, RAPGEF2, RAPGEF4, RASGEF1A, RASIP1, RB1,
RBAK, RBBP5, RBBP6, RBFOX2, RBM6, RBM8A, RCOR1, RCOR3, RELCH, RELL1, RELT, RER1, RERE, RETREG1, REV1, REXO5, RFC3, RFK, RFLNA, RFX1, RGL1, RGL2, RGS16, RGS17, RHNO1,
RHOT1, RIF1, RIMKLA, RIMKLB, RIMS2, RNF111, RNF122, RNF144B, RNF152, RNF157, RNF19A, RNF44, RNFT2, RNGTT, RPP30, RPP38, RPRD1B, RPS6KA1, RPS6KA3, RPS6KB1, RRAGD, RRP15, RSC1A1, RTF1, RTN4R,
RTN4RL1, RUNDC3B, RWDD2A, SAMD4B, SAP130, SBNO1, SCAF8, SCLY, SCMH1, SCYL2, SDE2, SEC14L2, SEC23A, SEC23IP, SEC24B, SEC24C, SEC31B, SEMA4G, SENP5, SERTAD4, SETD2, SETD5, SETDB1, SFXN3, SFXN5,
SGPP2, SGTB, SIDT1, SIKE1, SIN3A, SKIC2, SLC12A6, SLC15A2, SLC16A14, SLC1A2, SLC22A15, SLC24A3, SLC25A16, SLC25A27, SLC25A35, SLC25A36, SLC25A40, SLC25A43, SLC2A8, SLC35B1, SLC35B3, SLC35B4, SLC35E4, SLC35F3, SLC37A4,
SLC38A5, SLC39A14, SLC41A2, SLC41A3, SLC52A2, SLC60A1, SLC6A15, SLC7A10, SLC8A3, SLC9A1, SLC9A5, SLC9A7, SLC9A8, SLCO3A1, SLITRK1, SLITRK2, SLITRK3, SLITRK4, SLITRK5, SLITRK6, SLTM, SMARCAD1, SMC3, SMG5, SMNDC1,
SMPD4, SMYD2, SMYD5, SNAPC1, SNAPC3, SNRNP40, SNRPA, SNX19, SNX25, SNX30, SOBP, SOCS5, SOCS7, SORCS1, SP1, SP4, SPCS3, SPG11, SPI1, SPNS2, SPOCK3, SPPL3, SPRED2, SPRED3, SPRY3,
SRC, SRCAP, SRD5A1, SRP72, SRP9, SRRD, SRSF12, SS18L2, SSH1, SSX2IP, ST18, ST3GAL5, ST6GAL2, ST7L, STAG1, STAT5B, STK17B, STK24, STK35, STK38, STRADA, STRBP, STRIP2, STX6, STXBP5,
SUFU, SUOX, SUPT7L, SUPV3L1, SUSD6, SYCE2, SYNE2, SYNGAP1, SYNGR3, SYT9, TADA1, TADA2B, TAF13, TAF1A, TAF4, TAF5L, TARBP1, TBC1D2B, TBC1D30, TBC1D31, TCERG1, TDP2, TDRKH, TET3, TFIP11,
TFPT, TGFA, TGFBRAP1, THAP5, THUMPD2, TIMCC, TIMM22, TIMM50, TIPIN, TIPRL, TLL1, TLN2, TM9SF4, TMED4, TMEM131, TMEM183A, TMEM266, TMEM41A, TMEM63B, TMEM63C, TMEM65, TMEM68, TMEM70, TMTC4, TMUB1,
TMX3, TNPO3, TNRC18, TNRC6B, TOX4, TP53RK, TPP2, TPRA1, TPST1, TRAF3, TRANK1, TRAPPC8, TRHDE, TRIM24, TRIM27, TRIM33, TRIM39, TRIM66, TRIO, TRIT1, TRMO, TRMT2A, TRMT6, TRPM3, TSC1,
TSC22D2, TSHZ1, TSNAX, TSSK4, TSTD3, TTBK2, TTC39B, TTPAL, TUB, TULP4, TXLNG, TXNDC11, U2AF1L4, UAP1, UBALD2, UBE2D4, UBE2J1, UBE3C, UBLCP1, UBR1, UBTD2, UBTF, UFD1, UGCG, UGP2,
UHMK1, UIMC1, ULK1, UNK, UPF3B, UQCC2, USP10, USP12, USP13, USP19, USP34, USP4, USP45, USP8, USPL1, VAMP4, VARS2, VASH2, VKORC1L1, VMA12, VPS11, VPS13D, VPS33A, VPS36, VPS39,
VSTM2A, VWA5B2, WASL, WDR11, WDR12, WDR25, WDR26, WDR59, WDR7, WDR70, WDR86, WDTC1, WIPI2, WNT4, XK, XPNPEP1, XPNPEP3, XPO6, XPO7, XRN2, YIPF2, YLPM1, ZBTB10, ZBTB11, ZBTB8A,
ZC2HC1A, ZC3H12C, ZC3H15, ZC3H6, ZCCHC14, ZCCHC2, ZDHHC16, ZDHHC17, ZDHHC3, ZFAND2B, ZFP64, ZFYVE9, ZIC5, ZKSCAN1, ZMIZ2, ZMYND8, ZNF134, ZNF174, ZNF239, ZNF280B, ZNF280C, ZNF281, ZNF292, ZNF329, ZNF34,
ZNF362, ZNF384, ZNF398, ZNF423, ZNF445, ZNF462, ZNF507, ZNF511, ZNF512, ZNF518B, ZNF536, ZNF609, ZNF674, ZNF703, ZNF804A, ZSCAN26, ZSWIM5

Genes annotated directly: confidence 0, Array (560):
ST8SIA2, BAIAP2L2, DNHD1, ELP5, SP6, HOXA4, AWAT2, ZNF582, LOC100523670, RDH5, ssc-miR-19b, ANXA8, EFS, PPP1R35, RBM23, PTCRA, TBX19, LOC100514860, PERM1, HS3ST3A1, GCKR, BHLHA9, VWA7, LMLN, HMX3,
SLC45A2, TCF23, UPK2, DNMT3B, CELA2, SGSM2, CHRNA3, HAX1, PLS1, KLF1, MIR1271, A0A5G2R0J5_PIG, LMX1B, GZMM, DLEU7, NLRC3, OBP2B, PRR15, CYP11A1, MYCL, ssc-miR-545-3p, LGALS4, SOST, MIR324, MMP7,
OSBPL3, KRTCAP3, GJD4, C4H1orf52, GLI2, SLC12A7, COLEC10, ALOX15B, POP1, KCNK15, SLC24A1, LRP2, ARHGEF15, GARIN5A, LOC100154042, NKX2-3, SPATA20, ABCC2, TMEM239, PKD2L1, QRFPR, SPACA4, HSD3B1, CELA1, ssc-miR-92a,
ABT1, SLC2A4, UPB1, CHCHD5, WDR64, LYVE1, LHFPL7, WFDC5, GPAT3, RAD51C, K7GRN6_PIG, LOC100519710, PRRG2, COL19A1, SCART1, KCNG2, FCSK, SUV39H1, TTC21B, OTOS, TTC39A, PPP1R13L, CTNNBIP1, BBS10, ITIH4,
HELLS, DLK2, BCL11B, EDARADD, F1SUX2_PIG, STK32A, DFFB, HNF1B, MRPS30, RASL10A, AP1S1, IL25, RALGPS2, REXO1, IZUMO2, RASL12, ESPNL, VENTX, HPRT1, IYD, SP7, TDRD1, LOC102165149, MIR146B, CRTC3,
NUDT16, ZNF215, FOXA2, SLC16A6, PRR19, LOC100512174, HOXD3, SCN5A, IGFBPL1, PRSS16, CES1, LRIT2, IHH, CFAP65, WAP, LOXL2, ADCK1, KCNQ3, LRRC43, KRT75, TEX44, ZCCHC4, ZNF81, FAM53C, LOC102165484,
ACR, TMEM131L, ZNF541, C14H8orf74, BTBD19, I3LA07_PIG, CHRD, CISH, IGF2BP1, NUDT1, LOC100520329, LOC100737816, FOXI2, LOC110258087, TLCD3B, SLC34A2, TLE3, PAPPA2, HOXB6, SHOX2, SIM1, MOB3C, CD3D, ssc-miR-365-3p, PITX2,
TNNI1, ADRA2B, FAM3B, IFNA1, GALP, SLA, SLC25A21, SFMBT1, SLC3A1, CHEK1, MYO18B, CREB3L4, STRA8, LIF, DNAAF5, CD72, KCNK12, ARHGEF40, SPICE1, THEMIS2, LOC100517649, XYLT1, CASZ1, OPRK1, SH2D7,
WDR27, CCT8L2, LOC100154405, RAB19, FCGBP, SKOR2, SPMI, LOC100736743, SERINC2, OASL, MIR2483, C1orf112, SPATA2L, CD79B, NAA38, SLC28A3, PDYN, TUBGCP5, COL8A2, A0A287BQ31_PIG, SHISAL1, ADAMTS15, PNPLA1, DERL3, OR51G2,
CLIC5, PRND, CNTN5, CFP, XRRA1, RRM2, LOC100521140, ECM1, BORCS5, LOC100524388, ZNF235, A0A5G2QGQ9_PIG, PTPRU, FXYD2, FANCG, A0A5G2QZ01_PIG, NKX6-1, KCNN4, NKIRAS2, LIPT2, RGR, PRSS56, RRH, CIDEC, GALNTL5,
ISM2, MIR29C, TCHHL1, KLHL14, SMPX, MANSC4, CNDP1, HOXB3, KPNA7, RNF222, NKX2-1, MYCN, AMER1, ZNF648, CLRN3, HS6ST3, SCUBE3, IL21R, FOXF2, KASH5, ACE2, ZAN, AMELX, MCCD1, SP9,
KCP, TFCP2L1, UPF2, LOC100627167, HES3, CYP4A24, FOXE3, LOC110255217, TRIM41, DNAJC9, CCNB1, LCN6, TMEM114, ADAT2, ENTREP2, DPP3, NCCRP1, LOC100158167, LOC100513259, TKTL2, NEURL1B, FGF23, PRKN, NMUR1, LOC100510975,
ATP6V0A4, KRT18, MROH6, DENND5B, SLC26A1, SFXN2, CTRB2, LOC100516631, TXNDC5, ALKBH4, ITPRID1, GRIP2, KCNK17, PLK1, TRMT10B, LOC102158088, HSPB9, TRAF7, CYP21A1, RPS6KA6, QRFP, HOXA2, LOC100513868, DUSP13B, GRP,
ANAPC11, PLEKHG5, CDH12, MINDY4, CIITA, NUP93, ABCG5, F12, OR6V1, BTD, C11orf65, NRIP2, TBK1, CHRDL2, TSPO2, SYNDIG1L, RHBDF2, SLCO5A1, RAC2, PGAM5, PKP1, GLI1, TRO, LOC100512549, UPTI,
PHTF1, GFRA4, PRSS36, FAM170B, NPSR1, TMEM45B, NHSL3, WDR62, ABHD10, LOC100153240, FBXO25, ESRRB, GP2, SETD6, ssc-miR-155-3p, CISD3, FGF8, CCDC33, GLTPD2, GFI1B, KRT25, IL9R, SGF29, RPRML, PILRA,
DMAP1, NKX2-8, MIR652, HCRT, CDK3, BCL11A, POLR1H, MEOX2, CBLN4, PIN1, FXYD3, AK2, SH3RF1, WDR38, RIPK4, LOC100518330, ITIH2, RSPH14, POU2AF1, ERICH1, CSF3, PIF1, INS, KRT72, MOGAT2,
TBXAS1, SMAD6, MIR9-1, LOC100153093, CDON, TRPV5, MIR196A-2, CA9, MYO1G, AGTR2, SFTA2, CTCFL, F1RI37_PIG, OR10A4, LBP, POU3F4, OR51E2, MIR192, EML2, A0A5G2RDH0_PIG, FHL3, WFIKKN2, HMOX1, FIGLA, CTRL,
ASCL4, GARIN1A, NLRP7, SLC25A47, UTF1, RNF151, F10, KCNG4, CDC34, DSCAM, CPNE5, TMC3, C6, DIO2, MIR34A, MIR411, LOC100515166, CCL17, SIRT7, SEPHS1, NKX3-1, IL22RA1, DCTN6, SOWAHB, AQP2,
SLFNL1, FGD5, MNX1, CLDN23, SMYD1, SASS6, ZNF184, LOC100625810, KCNH8, CASQ2, SLC2A7, NTF4, DUS1L, GATA4, ssc-miR-2366, EMILIN3, NR5A1, SLC9B2, KCNG1, I3L7K4_PIG, ONECUT1, RIPPLY1, COL26A1, CD19, MC3R,
MEOX1, ARHGEF16, HMX2, PI16, LOC110258722, EBF2, ANKRD22, NXPH4, LOC100738412, LOC100517771, MDGA1, ZDHHC23, MR1, MNMIP1, MN1, KLHDC7B, INO80E, SPRYD4, IL12A, TRIM7, SPSB4, AS3MT, A0A5G2R0P8_PIG, SLC28A1, ART1,
KIF24, TTC7A, CFAP58, TMEM213, BCS1L, LOC100522225, FAM178B, FOXL1, NKX2-4, HOXC13, EGFR, ZNF831, TFR2, CEACAM16, FCAMR, NPW, QPCTL, DACT1, TMEM40, HMX1, LOC110259001, LOC100154782, SLC10A2, LOC100153366, EPHB3,
CACNG1, SBSN, TAF5, DOCK11, PDSS1, CLCF1, CPN1, PTPN23, EVL, PLA2G1B, ADAMTSL4, C9orf131, SLC11A1, CPSF4, ANKRD60, F1S975_PIG, FAM177B, COMTD1, UPF3A, REM2, PALM2AKAP2, MIR484, STX18, LYPD5, TMEM184A,
LOC396787, VILL, LOC100623999, STEAP1, DUOX2, LOC100152873, LMO7, FAM89A, OR10Z1, GPX2

Genes annotated directly: confidence 0, Aarhus; Array (270):
WNT3, ZNF641, PALS2, AZIN2, BMAL2, SLC19A2, HEYL, MGAT5B, REC8, NUDT11, TP53I13, RFWD3, NCAPD2, ADRB1, MRPL19, CCNJL, ZFYVE26, PLCD1, PPOX, PARD6G, RAB27A, URB2, SLC35F2, WNT7A, ELAC1,
VPS54, MAFF, UTP20, P2RX6, CHAF1B, NUDT17, GPR108, CNNM4, DENND3, LRIF1, PANX1, IGFBP4, MAP4K1, RAD51AP1, LOC100737912, IRAK1BP1, GUCY1A2, SKA3, MICALL2, C2CD3, TAF1C, DNAAF8, PPARGC1B, ZNF646, SLC45A4,
DUOX1, PLA2G3, DIPK2B, GCC1, DNASE1, DARS2, BRAT1, ZNF202, ALG2, TRIM67, C17orf80, LNX2, RBM38, IGFALS, ARL11, SNX16, CCR10, FRMPD4, PRKDC, YDJC, HIVEP1, CARS2, WNT2, ZNF502, PCGF6,
FXYD5, UNC5D, SERAC1, LDLRAD4, GABPB1, TLDC2, C3H16orf96, ORAI1, KRT10, EOGT, PRDM15, ZKSCAN4, TATDN3, TENM2, KLHDC9, ABHD18, LOC100152206, MYBPC2, FAS, GPR68, AFG1L, ABCA1, SLC13A5, METTL2A, C19orf54,
RCCD1, ROBO4, LHFPL5, KLHL35, VSIG10L, RECQL5, DSCC1, GRM2, TENT5B, NUP54, ADAMTS19, CRYBB2, GALNT15, CENPW, MTMR11, APOOL, LNPK, STK10, CSMD3, FAM217B, GPSM3, MYOM1, MAP2K6, AAAS, RTP1,
NFATC2IP, SLC5A4, MSH2, PRSS22, KCNK4, DZIP3, ALG14, NDUFAF6, MEST, REEP6, MDFI, CYB561D1, FBXO4, NGFR, CCDC125, PDIA2, BCORL1, TFAP2A, NEIL3, ZFHX2, PARD6B, ENOX2, PRSS23, CACNG5, LAMC3,
GJD2, LOC100624136, SESN2, SLC25A34, FZD10, KDM6B, C17H20orf96, LTBP2, VEGFC, SDF2L1, ASTE1, RARS2, SCUBE2, ZBTB2, SLC16A7, C14H22orf15, FAM221B, AFG2B, STBD1, GPR63, ARHGAP20, C9orf72, IL4R, PRICKLE2, MCF2,
KLHL29, CACNG6, TNNT2, TCF15, SFI1, POLL, OMA1, NACAD, AP1G2, SLC37A1, STK32C, NYAP2, C8G, CNTROB, DRD2, NXPH3, IFRD2, HELQ, EMID1, ATG9B, LETM2, RASA2, LONRF2, DIS3, DGKI,
ARMC7, CDCP1, TENM3, PUSL1, COMMD6, LOC100524794, STING1, NHLH1, CBFA2T3, SYN3, TTC23, NTN4, LSR, P2RX2, GLDC, ENTREP3, SORCS3, ZNF35, ZNF697, PTH2, SLC68A1, FOXRED2, CNTN3, MAP3K21, CHRNB1,
YOD1, WDCP, NUP107, KCTD9, RBM24, KLHL1, FRS3, ITPKC, MCUR1, CRPPA, ZNF584, TMEM200A, WDR37, NTF3, PLCH1, MROH7, ESR2, NOC3L, EXOC6, ARSJ, METTL24, HSD17B1, STS-2, TNFRSF12A, DACH1,
PARS2, CELF6, ABTB3, ZNF274, C11orf80, SLX4, LOC100514282, PAMR1, KIAA1328, VDR, TMEM108, GUF1, TRIM35, NOS1AP, AGTRAP, MPLKIP, HDAC8, SEMA4F, SEMA4C, GPATCH1

Genes annotated directly: confidence 0, Aarhus | confidence 1, Array (197):
AASDH, ABCC1, ABCC8, ADAMTS6, ADGRB2, AGO2, ANAPC1, ANKRD34C, AP4E1, AP5S1, AQP5, ARHGEF7, ARK2C, ATAD2B, ATP23, ATXN7L1, BAG2, BBC3, BCAT1, BCLAF3, BOC, BTBD7, CABLES1, CCDC14, CD1D,
CDAN1, CDC25A, CDC7, CDK20, CHIC2, CNTNAP5, COL18A1, COX18, CSGALNACT2, CSMD2, CSNK1G1, CUX2, DACT2, DCHS1, DCLRE1B, DCX, DENND1A, DENND4C, DGKH, DHX35, DIAPH2, DNMBP, EAF2, ENTPD7, EPG5,
EPHA5, EPHA7, ERCC6L2, F1RHI4_PIG, FAM185A, FAR2, FBXO33, FHOD3, FICD, GANC, GAS2L3, GK, GPR180, GRIK3, GSG1L, GSTCD, GTF2IRD1, HCN3, HDAC4, HDAC7, HELZ, HFM1, HIC2, HR, IFT88,
IL17B, IQCE, KBTBD12, KCNQ4, KIAA1549, KSR2, LDAH, LRCH2, LRRTM4, MAGI3, MALT1, MAP3K2, MAPK8, MDN1, MED12L, MED23, MID1, MLXIP, MPZL3, MYBL2, MYO16, NAA25, NABP1, NAGA, NGEF,
NHSL1, NHSL2, NPPC, NR2C1, NRM, NSL1, NUP205, NUP210, PAG1, PARL, PARP8, PDE3A, PDE5A, PDZD7, PEX1, PFKFB2, PHTF2, PIGN, PLA2G4E, PLEKHM3, POPDC3, PRDM10, PTGES, PTPN12, PTPN3,
PUS10, PXMP4, RANBP17, RAPH1, RBM15, RBMS2, RFX3, RIC1, RIPOR1, RMP64, RNF41, ROBO2, RPP40, SARM1, SCML2, SEMA3A, SENP1, SETDB2, SFMBT2, SFRP1, SHISA9, SLC16A9, SLC19A1, SLC1A1, SLC26A6,
SLC2A12, SLC38A12, SLC44A5, SMARCC2, SMPD3, SMTN, SPHK1, SRPX, SRRM4, STK36, SVEP1, SYT14, SZT2, TBC1D19, TBC1D32, TBPL1, THSD4, TMCC3, TMEM181, TMEM231, TRIM47, TRMT9B, TRUB1, TTC39C, TTI1,
TTLL5, TUBGCP4, TWF2, TYSND1, UBXN2B, USF3, VAC14, VANGL2, VPS13A, WDR19, WNT10B, XKR6, XPR1, ZBTB6, ZNF142, ZNF26, ZNF268, ZNF318, ZNF572, ZNF671, ZNF70, ZSCAN29

Genes annotated directly: confidence 2, Aarhus | confidence 3, Array (36):
- FAIM2 (Fas apoptotic inhibitory molecule 2)
- MAPK1 (mitogen-activated protein kinase 1)
- ARHGEF9 (Cdc42 guanine nucleotide exchange factor 9)
- GPI (glucose-6-phosphate isomerase)
- FKBP1A (FKBP prolyl isomerase 1A)
- ABLIM1 (actin binding LIM protein 1)
- CALB1 (calbindin 1)
- RTN3 (reticulon 3)
- GABBR1 (gamma-aminobutyric acid type B receptor subunit 1)
- BTBD3 (BTB domain containing 3)
- JAK1 (Janus kinase 1)
- NEUROD1 (neuronal differentiation 1)
- FBXO21 (F-box protein 21)
- MDH1 (malate dehydrogenase 1)
- PLCB4 (phospholipase C beta 4)
- PPP3CA (protein phosphatase 3 catalytic subunit alpha)
- MAL2 (mal, T cell differentiation protein 2)
- CD47 (CD47 molecule)
- ADD3 (adducin 3)
- FOXN3 (forkhead box N3)
- HIPK1 (homeodomain interacting protein kinase 1)
- YWHAB (tyrosine 3-monooxygenase/tryptophan 5-monooxygenase activation protein beta)
- RELN (reelin)
- ZIC1 (Zic family member 1)
- MAP1B (microtubule associated protein 1B)
- SYT1 (synaptotagmin 1)
- ARF1 (ADP ribosylation factor 1)
- SV2B (synaptic vesicle glycoprotein 2B)
- ATP6V1G2 (ATPase H+ transporting V1 subunit G2)
- SV2A (synaptic vesicle glycoprotein 2A)
- SDHB (succinate dehydrogenase complex iron sulfur subunit B)
- CHN2 (chimerin 2)
- SON (SON DNA and RNA binding protein)
- ANK2 (ankyrin 2)
- DDX39B (DExD-box helicase 39B)
- MAP2 (microtubule associated protein 2)

Genes annotated directly: confidence 2, Aarhus | confidence 0, Array (150):
A0A287ATV8_PIG, ACOT13, ACOT8, ACYP1, AGAP3, AK1, AKT2, AP2S1, APBA1, ARHGEF10L, ARL3, BAP1, BAX, BCCIP, BEX5, BLVRA, BOK, BOLA3, BTBD17, C19orf12, CAPRIN1, CCDC120, CCDC136, CDC123, CFAP20,
CFAP36, CHCHD10, COX17, CRELD1, CUL4B, DAO, DAZAP1, DBNL, DCTN3, DGKZ, DHX30, DIRAS3, DMTN, EGLN2, EIF2AK1, EIF3I, EIPR1, EVI5L, FAM110B, FLOT2, GAS6, GRIA1, HAGH, HAGHL, ILF3,
IQSEC2, IRF2BP1, IRGQ, ITGA5, JPH3, KCNH2, KLHDC8A, LETM1, LOC100153925, LOC100520248, LOC100522130, LOC100524873, LRP3, LZTS3, MAGEF1, MAP7D2, MAPK8IP3, MAPT, MAT2B, METRNL, MRPL22, MRPS11, MSRB2, MVP, MYH14,
NDUFA1, NDUFB5, NDUFB6, NDUFB9, NMRAL1, NSG2, NUDCD3, OAZ2, PCED1A, PDRG1, PER1, PFKM, PHB2, PHLDA2, PLAAT3, POLDIP2, POLR1D, PPP1R9B, PPP2R5B, PPP2R5D, PRKCZ, PRRC2B, PRXL2B, PSMC2, PTPA,
PTPRN, RAB11FIP3, RAB4B, RABL6, RESP18, RGCC, RPL22, RPL35, RUSC1, RWDD1, SAE1, SBK1, SCAND1, SELENOM, SEPTIN9, SH3BP5, SHF, SMARCD3, SMS, SNRPC, SOD2, SPCS1, SPRYD3, SPSB3, SRP68,
STK25, SUGP2, TACC2, TAF11, TARBP2, TIMM8B, TMEM163, TOMM40, TRIM3, TRIM32, TSPAN5, TSPOAP1, TSR2, TUBGCP2, TUFM, UBE2B, UBE2V1, UBE3A, UCK1, VDAC1, VMA22, VSTM2L, WRNIP1, YKT6, ZNF277

Genes annotated directly: confidence 1, Aarhus | confidence 2, Array (243):
ABCB7, ABCE1, ABHD2, ABI2, ADAM22, ADD2, ADGRB3, ADGRL3, ADORA1, AIMP1, AK4, ALMS1, AMIGO1, ANKRD13C, ANKRD9, AP1G1, AP3M2, ARFGEF2, ARID2, ARRB2, ASAH2, ASH1L, ASTN2, ATAD1, ATF2,
ATP11B, ATP2B1, ATRN, ATXN1, ATXN2, AUTS2, BCL7C, BICRAL, BMPR2, BRAF, BRD4, BTRC, C12orf4, C1orf21, CADM2, CBFA2T2, CCDC25, CCND2, CCNH, CCNT2, CDC45, CDH18, CDH7, CELF2, CERS6,
CLOCK, CNNM2, CNOT6L, COG6, CPEB3, CPSF6, CSNK2A1, DAAM1, DAB1, DIP2C, DISP2, DMXL2, DNAJB5, DNM3, DROSHA, DTNA, DTNB, DYRK1A, EBF1, EI24, EIF4E, EIF4EBP2, EMSY, EPB41, EPS8,
ERC1, ERCC3, ESRRG, EXPH5, FAM171A1, FAM171B, FAXC, FGD4, FGF14, FHIP2A, FLRT3, FOXO3, FRRS1L, FRY, FUT9, GABRB2, GATAD2B, GDAP1, GLS, GPAT4, GPBP1, GPR158, GRIA3, GRIN2A, GRK3,
GRM1, GSK3B, GTF2A2, H3-3A, HECTD2, HERC1, HERC2, HMGCLL1, HYCC2, I3LBH4_PIG, JMJD1C, KCMF1, KCNJ3, KCNJ6, KCNMA1, KMT2A, KMT2E, LGALSL, LMBRD2, LOC100127131, LPCAT3, LRCH1, LRRTM3, MAP4K3, MAPKBP1,
MBD5, MED13L, MICAL3, MLLT10, MPPED2, MYO5A, MYO9A, NCEH1, NCOA1, NCOA6, NEDD4L, NF1, NKRF, NLGN1, NOVA2, NR2C2, NRCAM, NSD3, NTRK3, NUFIP2, ODF2, OGA, OLFM3, PCLO, PCNX1,
PCNX2, PCNX4, PDE4D, PHIP, PIAS1, PLA2G7, PLCB1, PLK4, PLXNA1, PLXNC1, POLDIP3, PPP2R1B, PPP4R4, PRDM2, PRKCI, PRUNE2, PTCHD1, PTPN4, QRICH1, R3HDM2, RAB11FIP2, RAE1, RALGAPB, RASGRP1, RC3H1,
RC3H2, REPS2, RFX7, RNF38, ROCK2, RORA, RPAP2, RPRD2, RSF1, RUBCN, RUNX1T1, RYR2, SCN8A, SHOC2, SLAIN2, SLC25A44, SLC2A3, SLC30A9, SLC4A10, SLC7A14, SLK, SMAD4, SMG7, SORBS2, SRPK1,
ST7, STOX2, SUZ12, SYNE1, TAB3, TAF2, TBCD, TEK, TENM1, TMEM120B, TMEM255A, TMTC2, TRAK1, TRPC1, TRRAP, TSC22D1, TTBK1, TTC13, TTC9, TUBG2, TUT4, UBA3, UBE2K, UBR4, UNC80,
UQCRC2, USP22, USP3, UVRAG, VDAC3, VEZT, VPS29, WDFY3, YEATS2, ZBTB38, ZC3H13, ZFPM2, ZMYM3, ZMYM4, ZNF385B, ZNF521, ZNF827, ZYG11B

Genes annotated directly: confidence 3, Aarhus (56):
A0A5G2QBT0_PIG, ACTB, ACTG1, APOD, APOE, APP, ATP5MK, BRK1, CALM3, CFL1, CLU, COX7B, COXFA4, CPE, CST3, EEF1A1, F1RNZ2_PIG, FTH1, FTL, GFAP, GNAS, GPM6A, GPM6B, HSP90AA1, LOC100621287,
MT3, OAZ1, PCP2, PEA15, PLP1, PSAP, RPL23A, RPL24, RPL34, RPL37A, RPL38, RPL6, RPL8, RPLP2, RPS12, RPS20, RPS24, RPS25, RPS27, RPS27A, RPS28, RPS7, RPS8, S100A1, SEPTIN4,
SPARC, SPARCL1, TF-2, TMSB4X, UBB, Z4YP56_PIG

Genes annotated directly: confidence 2, Array (41):
AGAP2, AGPAT3, ALS2, ARFGEF3, ATP6V1B2, CDKN1B, CKB, DDIT3, FOXJ3, GGN, H2AC21, IKZF3, KLF12, LANCL2, LCAT, LCLAT1, LOC100515554, LOC100621389-5, LOC102164863, LRRC49, MARF1, MEAF6, MGA, MIR574, POU2F1,
PPARGC1A, PRRX2, RALGAPA1, RB1CC1, RGS6, RHBDD2, RNF150, SDHA, SERPINF1, SETBP1, ssc-miR-150, TAF1, TNRC6A, VAPA, ZBTB17, ZNF644

Genes annotated directly: confidence 3, Aarhus | confidence 1, Array (7):
- A0A287AW63_PIG
- BEX3 (brain expressed X-linked 3)
- EEF2 (eukaryotic translation elongation factor 2)
- MIF (macrophage migration inhibitory factor)
- NREP (neuronal regeneration related protein)
- RPL13A (ribosomal protein L13a)
- TRAPPC9 (trafficking protein particle complex subunit 9)

Genes annotated directly: confidence 3, Aarhus; Array (11):
ALDOC YWHAH PKM CALM1 VSNL1 STMN2 SLC1A3 GAPDH ITM2B RPS3 ATP1A1

Genes annotated directly: confidence 3, Aarhus | confidence 2, Array (16):
- PPIA (peptidylprolyl isomerase A)
- ABHD16A (abhydrolase domain containing 16A, phospholipase)
- PEBP1 (phosphatidylethanolamine binding protein 1)
- ATP5F1A (ATP synthase F1 subunit alpha)
- RPL5 (ribosomal protein L5)
- SNAP25 (synaptosome associated protein 25)
- PGAM1 (phosphoglycerate mutase 1)
- EIF4A2 (eukaryotic translation initiation factor 4A2)
- RPL19 (ribosomal protein L19)
- ATP5F1B (ATP synthase F1 subunit beta)
- ATP6V0C (ATPase H+ transporting V0 subunit c)
- CHGB (chromogranin B)
- ATP1B2 (ATPase Na+/K+ transporting subunit beta 2)
- BEX1 (brain expressed X-linked 1)
- PVALB (parvalbumin)
- SPOCK1 (SPARC (osteonectin), cwcv and kazal like domains proteoglycan 1)

Genes annotated directly: confidence 0, Aarhus | confidence 2, Array (17):
- ICA1L (islet cell autoantigen 1 like)
- TP53BP1 (tumor protein p53 binding protein 1)
- SLC29A1 (solute carrier family 29 member 1)
- GET4 (guided entry of tail-anchored proteins factor 4)
- ZZEF1 (zinc finger ZZ-type and EF-hand domain containing 1)
- CA10 (carbonic anhydrase 10)
- NAV3 (neuron navigator 3)
- ZBTB44 (zinc finger and BTB domain containing 44)
- CRHR1 (corticotropin releasing hormone receptor 1)
- UCHL5 (ubiquitin C-terminal hydrolase L5)
- UBAP2L (ubiquitin associated protein 2 like)
- SCAI (suppressor of cancer cell invasion)
- UBN2 (ubinuclein 2)
- PGAP1 (post-GPI attachment to proteins inositol deacylase 1)
- TET1 (tet methylcytosine dioxygenase 1)
- CARF (calcium responsive transcription factor)
- ASCC2 (activating signal cointegrator 1 complex subunit 2)

Genes annotated directly: confidence 3, Array (13):
ATP8 COX1 COX2 COX3 CYTB IGF2 ND1 ND2 ND3 ND4 ND4L ND5 ssc-miR-499-5p
